Set: T Cell Proliferation (GO:0042098)
Species: Homo sapiens
Database: Enrichr library GO Biological Process 2026
Set type: genes annotated to a Gene Ontology biological process
Resource: http://www.geneontology.org/

Genes (19):
BTN3A1, CADM1, CD209, CRTAM, CTPS1, DOCK8, EBI3, ICAM3, LILRB1, LMBR1L, MSN, PIK3CG, PPP3CB, RASGRP1, SLC11A1, TNFRSF14, TNFRSF4, TNFSF14, TNFSF18
